Organism: Mus musculus
Source: miEAA, GO Annotations indirect mature

microRNAs (25):
mmu-miR-669f-3p, mmu-miR-451a, mmu-miR-26a-5p, mmu-miR-301b-3p, mmu-miR-758-3p, mmu-miR-1b-5p, mmu-miR-542-3p, mmu-miR-466i-3p, mmu-miR-467f, mmu-miR-466l-5p, mmu-miR-19b-3p, mmu-miR-425-5p, mmu-miR-466d-5p, mmu-miR-466o-3p, mmu-miR-466k, mmu-miR-377-3p, mmu-miR-466f-3p, mmu-miR-466i-5p, mmu-miR-181a-5p, mmu-miR-17-5p, mmu-miR-466q, mmu-miR-3100-3p, mmu-miR-362-3p, mmu-miR-466m-3p, mmu-miR-329-3p

microRNA set: NK T cell differentiation (GO:0001865)
